Organism: Homo sapiens
Source: Enrichr library ARCHS4 Tissues
Set type: genes most highly and specifically expressed in a cell line or tissue across uniformly processed public RNA-seq samples
Resource: http://amp.pharm.mssm.edu/archs4

Genes (2316):
A2M, A4GALT, AANAT, ABCA1, ABCA7, ABCB4, ABCC1, ABCC3, ABCD1, ABHD12, ABHD16B, ABHD8, ABI3, ABTB1, ABTB2, ACADS, ACE, ACHE, ACOD1, ACOX3, ACP2, ACP3, ACP5, ACRBP, ACSL1,
ACSL5, ACSM4, ACSM5, ACTL10, ACTN2, ACTRT3, ACVR1, ADA, ADAD2, ADAM15, ADAM28, ADAM8, ADAM9, ADAMDEC1, ADAMTS14, ADAMTSL4, ADAP1, ADAP2, ADAT3, ADCK2, ADCK5, ADCY10, ADCY3, ADGRB1, ADGRE1,
ADGRE2, ADGRE4P, ADIRF, ADM, ADORA2A, ADORA2B, ADORA3, ADPRH, ADPRS, ADRA2B, ADRB2, AFG2B, AGAP3, AGER, AGPAT2, AGPAT4, AGRN, AGRP, AGTRAP, AHRR, AIF1, AIFM2, AIFM3, AK8, AKAP3,
AKR1C7P, AKR1E2, AKT1S1, ALCAM, ALDH1A2, ALDH3A1, ALDH4A1, ALK, ALOX15B, ALOX5, ALOX5AP, AMDHD1, AMDHD2, AMPD3, AMZ1, ANG, ANGPTL4, ANGPTL6, ANKRD18DP, ANKRD22, ANKRD24, ANKRD37, ANKRD63, ANKRD66, ANOS1,
ANPEP, ANTKMT, ANXA2P1, ANXA2P2, AOAH, AOC1, AOC2, AP1S1, AP5B1, AP5Z1, APBB3, APCDD1L, APH1A, APOBEC3B, APOBEC3H, APOBR, APOC1, APOC2, APOC4-APOC2, APOE, APOL3, ARAP1, ARC, AREG, ARHGAP10,
ARHGAP18, ARHGAP20, ARHGAP22, ARHGAP25, ARHGAP30, ARHGAP31, ARHGAP4, ARHGAP45, ARHGAP6, ARHGEF10L, ARHGEF11, ARHGEF2, ARID5A, ARL2-SNX15, ARL8A, ARMC5, ARMC7, ARPC3P1, ARPC4-TTLL3, ARRB2, ARRDC2, ARRDC4, ARSA, ASCL2, ASGR2,
ASIC1, ASIC3, ASIP, ASPHD1, ASTL, ATF3, ATF5, ATG4D, ATOSB, ATP10A, ATP13A3, ATP5MC1P4, ATP6V0D2, ATP8B4, ATXN7L2, AURKC, AVPI1, AVPR2, AZU1, B3GALT4, B3GALT6, B3GNT2, B3GNT8, B4GALT7, BAIAP2,
BAK1, BAMBI, BANF1P2, BARX1, BASP1, BATF, BATF2, BATF3, BBC3, BBS12, BCL2A1, BCL3, BCL6, BEND3P2, BEST4, BGLAP, BHLHE41, BIRC7, BLACE, BLNK, BLVRB, BMF, BMP6, BMP8A, BMS1P3,
BNIP3P5, BORCS6, BORCS8-MEF2B, BPIFA4P, BRI3BPP1, BST1, BST2, BTF3P7, BTK, C1QA, C1QB, C1QC, C1QL2, C1QTNF1, C1QTNF9B, C2, C3, C3AR1, C5AR1, C8G, C9, CA2, CACNA2D4, CALCR, CALHM2,
CALHM3, CALML4, CAMK1, CAMK1G, CAPG, CAPNS2, CAPSL, CARD16, CARD9, CARMIL3, CASP1, CASP5, CASTOR1, CATSPER1, CATSPER3, CATSPERH, CAVIN3, CBARP, CBLN3, CBR3, CCDC106, CCDC107, CCDC134, CCDC154, CCDC17,
CCDC22, CCDC61, CCDC71, CCDC71L, CCDC78, CCDC9, CCL1, CCL13, CCL14, CCL15, CCL15-CCL14, CCL18, CCL19, CCL2, CCL20, CCL23, CCL24, CCL3, CCL3L1, CCL3L3, CCL4, CCL4L2, CCL5, CCL7, CCL8,
CCM2L, CCNA1, CCNB3, CCNQ, CCR1, CCR5, CCR7, CCRL2, CD101, CD109, CD14, CD163, CD163L1, CD180, CD1A, CD1B, CD1C, CD209, CD274, CD276, CD300A, CD300C, CD300E, CD300LB, CD300LF,
CD33, CD36, CD4, CD40, CD44, CD48, CD53, CD58, CD68, CD70, CD72, CD80, CD83, CD84, CD86, CD9, CD93, CDA, CDC42EP2, CDCA4, CDH23, CDK3, CDKN1A, CDKN2A, CDKN2B,
CDYL2, CEACAM16, CEACAM21, CEACAM3, CEACAM4, CEBPA, CEBPB, CEBPD, CEBPE, CELA1, CELF6, CEMP1, CENPB, CEP131, CEP170B, CES1, CFAP119, CFAP161, CFAP184, CFAP58, CFAP61, CFAP99, CFB, CFD, CFP,
CH25H, CHCHD10, CHI3L1, CHI3L2, CHIT1, CHKB-CPT1B, CHMP4B, CHMP4BP1, CHMP6, CHRFAM7A, CHRNA10, CHRNE, CHST11, CHST13, CHST15, CHST2, CHST7, CILP2, CIMAP1B, CISH, CLCF1, CLCN7, CLCNKA, CLDN14, CLDN23,
CLEC10A, CLEC11A, CLEC12A, CLEC12B, CLEC19A, CLEC1B, CLEC4A, CLEC4D, CLEC4E, CLEC4G, CLEC5A, CLEC6A, CLEC7A, CLECL1, CLLU1-AS1, CLP1, CMC4, CMKLR1, CMPK2, CMTM3, CNBD1, CNIH3, CNRIP1, CNTD1, CNTF,
COL23A1, COL8A2, COLQ, COMMD5, COMTD1, COPRS, COPZ2, CORO1B, CORO7-PAM16, COX6CP2, CPA6, CPEB2, CPNE9, CPTP, CPVL, CR1L, CRABP2, CRACDL, CRACR2B, CREG1, CRLF2, CRTC2, CRYBB1, CRYGS, CRYL1,
CSAG3, CSF1, CSF1R, CSF2, CSF2RA, CSF2RB, CSF3, CSGALNACT2, CSRNP1, CST3, CST6, CSTA, CSTB, CT45A11P, CTDP1, CTNS, CTRL, CTSA, CTSB, CTSD, CTSH, CTSK, CTSL, CTSLP8, CTSO,
CTSS, CTSZ, CTU1, CUEDC1, CXCL1, CXCL10, CXCL11, CXCL13, CXCL16, CXCL2, CXCL3, CXCL5, CXCL6, CXCL8, CXCL9, CXCR2P1, CXCR5, CYB561D2, CYBA, CYBB, CYFIP1, CYP19A1, CYP1A1, CYP1B1, CYP21A2,
CYP27A1, CYP27B1, CYP2D7, CYP2D8P, CYP2S1, CYP7A1, CYP7B1, CYRIA, CYSRT1, CYTH1, CYTH4, CYTIP, DAB2, DAGLA, DAPK1, DAPK3, DAPP1, DCAF15, DCANP1, DCLK3, DCLRE1B, DCSTAMP, DDO, DDX10P1, DDX11L2,
DDX39BP2, DDX43, DDX60L, DEF6, DEFB1, DEFB124, DENND1C, DENND2D, DGKQ, DHDH, DHRS4L1, DHRS4L2, DHRS9, DHX34, DHX58, DIRC3, DKK2, DLEU7, DLG4, DLL1, DMP1, DMXL2, DNAAF19, DNAI3, DNAJB5,
DNAJC25, DNAJC25-GNG10, DNAJC5B, DNASE1L1, DNASE1L2, DNASE2, DNASE2B, DOCK2, DOCK4, DOHH, DOK2, DOK3, DOLK, DOT1L, DPEP2, DPP7, DPRXP4, DPYS, DRAM1, DRC10, DRD4, DRICH1, DSE, DTX1, DTX2,
DTX2P1, DUSP2, DUSP21, DUSP23, DUSP4, DUSP5, DUSP8P5, DVL1, DYNLT2, DYNLT4, DYNLT5, DYRK3, DZIP1L, E4F1, EBI3, ECHDC3, ECM1, EDEM2, EEPD1, EFCAB8, EFHD2, EGR2, EGR4, EHBP1L1, EHD1,
EHD4, EIF2S2P3, EIF4A1P7, EIF4A2P2, EIF4EBP3, ELF4, ELFN1, ELK1, ELL, ELL2, ELMO3, ELOVL7, EMILIN1, EMILIN2, EMP1, EMP3, ENDOG, ENG, ENGASE, ENKD1, ENTHD1, ENTPD7, EPB41L3, EPHB2, EPHX1,
EPHX3, EPO, EPS8L1, EPSTI1, EREG, ERFE, ESR1, ESRRA, ETHE1, ETV2, ETV3L, ETV7, EVA1B, EVC2, EVI2A, EVI2B, EXOC3L1, F13A1, F8, F8A3, FABP3, FABP4, FADD, FAM151A, FAM156B,
FAM186B, FAM187A, FAM209A, FAM209B, FAM20A, FAM20C, FAM229A, FAM3D, FAM50A, FAM53A, FAM89A, FBP1, FBRS, FBXL15, FBXL19, FBXL6, FBXL9P, FBXO10, FBXO6, FCAMR, FCER1G, FCER2, FCF1P2, FCGBP, FCGR1A,
FCGR1BP, FCGR1CP, FCGR2A, FCGR2B, FCGR2C, FCGR3A, FCGRT, FCN1, FCRL6, FCRLA, FCRLB, FDPSP7, FDX2, FDXR, FERMT3, FES, FFAR3, FGD3, FGFRL1, FGL2, FGR, FHL3, FHOD1, FICD, FIZ1,
FJX1, FKBP15, FKBPL, FLVCR2, FMNL1, FMNL3, FMO4, FNDC10, FNIP2, FOLR2, FOLR3, FOSL1, FOSL2, FOXD2, FOXD4, FOXD4L1, FPGS, FPR1, FPR2, FPR3, FRMD7, FSCN1, FTCDNL1, FTH1, FTH1P1,
FTH1P10, FTH1P11, FTH1P12, FTH1P15, FTH1P16, FTH1P2, FTH1P20, FTH1P21, FTH1P23, FTH1P3, FTH1P5, FTH1P7, FTH1P8, FTL, FTLP1, FTLP17, FTLP2, FTLP8, FTMT, FUCA1, FUOM, FURIN, FUT4, FUT5, FUT7,
FXYD2, FZD1, FZD2, FZD9, FZR1, G0S2, G6PD, GAA, GAB2, GADD45B, GADD45G, GAL, GAL3ST2, GALNT14, GALR2, GAPDHP14, GAPDHP33, GARIN1A, GARIN4, GAS2L1, GAS6, GAS7, GASK1A, GASK1B, GATM,
GBA1, GBGT1, GBP1, GBP2, GBP7, GCGR, GCH1, GCHFR, GCKR, GCSHP4, GDF15, GEM, GEMIN8P4, GFER, GFRA2, GGACT, GGN, GGT1, GGT4P, GGT8P, GGTA1P, GHDC, GIMAP1-GIMAP5, GIMAP5, GIMAP8,
GIPC3, GJA3, GJA9, GJB2, GJD3, GK, GLA, GLI4, GLIPR2, GLIS3, GLMP, GLRX2, GLTPD2, GLUD1P3, GLULP5, GLYCTK, GM2A, GMEB2, GMIP, GNA15, GNGT2, GNRH1, GNRH2, GNS, GOLGA7B,
GOLGA8H, GOLGA8VP, GPAT2, GPAT3, GPATCH3, GPBAR1, GPNMB, GPR132, GPR137, GPR137B, GPR141, GPR150, GPR156, GPR160, GPR162, GPR183, GPR3, GPR31, GPR34, GPR35, GPR42, GPR45, GPR65, GPR68, GPR84,
GPSM3, GPX1, GPX1P1, GPX1P2, GRAMD1A, GRAMD4, GRIN2D, GRIN3A, GRIN3B, GRINA, GRN, GRPR, GSAP, GSDME, GSN, GSTT2B, GTF2H4, GTF2IRD1P1, H2AB1, H2AB3, H2AC18, HAAO, HAGHL, HAPLN3, HAS1,
HAVCR2, HBEGF, HCAR2, HCAR3, HCG4B, HCG4P11, HCG4P3, HCG4P5, HCG4P7, HCK, HCLS1, HCN2, HCRTR1, HCST, HDAC10, HDAC11, HEATR9, HEBP1, HELZ2, HERC5, HERC6, HES4, HESX1, HEXB, HEY1,
HGF, HGFAC, HIGD2B, HIRA, HIVEP3, HK2, HK2P1, HK3, HLA-DMA, HLA-DMB, HLA-DPA1, HLA-DPA3, HLA-DPB1, HLA-DQA2, HLA-DQB1, HLA-DRA, HLA-DRB1, HLA-DRB2, HLA-DRB3, HLA-DRB4, HLA-DRB5, HLA-DRB6, HLA-DRB7, HLA-DRB8, HLA-G,
HLA-K, HLX, HMGB1P3, HMOX1, HNMT, HNRNPA3P12, HNRNPCP1, HOMER3, HORMAD1, HPCAL1, HPD, HPGDS, HPS6, HPSE, HRAS, HS1BP3, HS3ST1, HS3ST2, HS3ST3B1, HSD11B1, HSD17B14, HSD3B7, HSD3BP5, HSF2BP, HSF4,
HSFX2, HSPA1L, HSPA6, HSPA7, HTATIP2, HTATSF1P2, HTR2B, HTR7, HTRA1, HTRA3, HUS1B, HYAL3, IBSP, ICAM1, ICAM4, ICAM5, ICOSLG, IDO1, IDUA, IER3, IER5, IER5L, IFFO1, IFI30, IFI35,
IFI44, IFI6, IFIH1, IFIT1, IFIT1P1, IFIT2, IFIT3, IFITM10, IFNA20P, IFNB1, IFNGR2, IFNL1, IFNWP2, IGFN1, IGLV5-52, IGSF21, IGSF22, IGSF6, IKBKE, IKBKG, IL10, IL10RA, IL10RB, IL12B, IL13RA1,
IL15RA, IL17C, IL18, IL18BP, IL19, IL1A, IL1B, IL1R1, IL1R2, IL1RN, IL20, IL23A, IL24, IL27, IL2RA, IL36A, IL36B, IL36G, IL36R, IL36RN, IL3RA, IL4I1, IL4R, IL6, IL7,
IL7R, IMPDH1, IMPDH1P10, INAFM1, INF2, INHBA, INO80B-WBP1, INPP1, INSIG1, INTS5, IPPK, IQSEC2, IRAK1, IRAK2, IRF5, IRF7, IRF8, ISG15, ISY1-RAB43, ITGA5, ITGAD, ITGAM, ITGAX, ITGB2, ITGB3,
ITGB5, ITGB7, ITIH4, ITPKC, ITPRIP, IZUMO4, JDP2, JMJD7, JOSD2, JSRP1, JUNB, KBTBD8, KCNA10, KCNA3, KCNAB2, KCNC3, KCND1, KCNE5, KCNH4, KCNJ1, KCNK13, KCNK7, KCNN4, KCNQ1, KCP,
KCTD12, KCTD17, KCTD5, KDM6B, KDM8, KIAA0040, KIAA0930, KIFC2, KIFC3, KIR2DL4, KIR3DP1, KIRREL2, KISS1R, KITLG, KLF16, KLHL17, KLK4, KMO, KREMEN2, KRT18P22, KRT18P34, KRT18P4, KRT36, KRT79, KRT8P12,
KRT8P31, KRT8P42, KRT8P45, KRTAP5-10, KRTAP5-9, KTI12, KYNU, LACC1, LACTB, LAD1, LAIR1, LAIR2, LAMB3, LAMP1, LAPTM5, LBX2, LCP1, LCP2, LDHAL6B, LDHD, LEMD2, LENG1, LENG9, LFNG, LGALS1,
LGALS2, LGALS3, LGALS9, LGI2, LGMN, LGMNP1, LHFPL2, LHX2, LIF, LILRA1, LILRA3, LILRA4, LILRA5, LILRA6, LILRB1, LILRB2, LILRB3, LILRB4, LILRB5, LILRP1, LIN37, LINC00265-2P, LINC01556, LIPA, LIPM,
LIPN, LITAF, LMF1, LMNA, LMNTD2, LMO2, LMTK1, LOC102723475, LONRF3, LOXL3, LPAR2, LPAR5, LPAR6, LPL, LPXN, LRCH1, LRFN4, LRGUK, LRP1, LRP3, LRRC23, LRRC25, LRRC3, LRRC37A15P, LRRC38,
LRRC63, LRRC71, LRRC74A, LRRC75B, LRTM2, LSMEM1, LSP1, LST1, LTC4S, LY6K, LY86, LY96, LYG1, LYN, LYPD3, LYSET, LYSMD4, LYZ, M1AP, MAD1L1, MAFB, MAFG, MAFIP, MAFK, MAMLD1,
MAN2B1, MANEAL, MAOA, MAP1LC3A, MAP1S, MAP2K3, MAP3K6, MAP3K8, MAPK11, MAPK13, MAPK7, MAPKAPK2, MAPRE3, MARCHF1, MARCO, MATK, MB21D2, MBLAC1, MC1R, MCEMP1, MCOLN1, MCOLN2, MCRIP2, MCTP1, ME1,
MED26, MEF2B, MEGF6, MEI1, MEIKIN, MELTF, MEP1A, MERTK, METRNL, METTL1, MFHAS1, MFSD1, MFSD12, MFSD2A, MFSD6L, MGAM, MGAT1, MGLL, MICAL2, MICALL1, MICALL2, MILR1, MITF, MKRN4P, MMEL1,
MMP1, MMP10, MMP12, MMP14, MMP19, MMP21, MMP25, MMP7, MMP8, MMP9, MNDA, MNMIP1, MOB2, MOB3C, MPC1L, MPEG1, MPND, MPZ, MRAS, MRC1, MRC2, MREG, MRGBP, MRGPRX3, MRM1,
MRO, MROH6, MROH7-TTC4, MS4A14, MS4A4A, MS4A4E, MS4A6A, MS4A6E, MS4A7, MSANTD3, MSC, MSR1, MT1A, MT1E, MT1F, MT1G, MT1H, MT1JP, MT1L, MT1M, MTCO1P4, MTF1, MTFP1, MTFR2, MTX1LP,
MUC6, MUCL1, MUL1, MXD1, MYBPC3, MYBPH, MYEOV, MYL5, MYLK2, MYO1A, MYO1E, MYO1F, MYO1G, MYO7A, MYO9B, MYOF, MYOZ1, MYPOP, N4BP3, NAB2, NACC1, NAGA, NAGLU, NAGS, NAMPTP1,
NANOGP7, NANOS3, NAP1L4P1, NAT1, NBL1, NBPF7P, NCEH1, NCF1, NCF1B, NCF1C, NCF2, NCF4, NCKAP1L, NCR3LG1, NCS1, NDOR1, NDP, NDST2, NDUFB4P11, NECTIN2, NECTIN4, NEFH, NEK6, NENF, NEU4,
NEURL2, NEURL3, NFAM1, NFATC1, NFKB1, NFKB2, NFKBIA, NFKBID, NFKBIE, NFKBIL1, NHLRC1, NIBAN2, NINJ1, NINJ2, NIPAL4, NLRC4, NLRP3, NME8, NOD1, NOD2, NONOP2, NOXA1, NPAS1, NPC2, NPFF,
NPL, NPPA, NR1H3, NR4A3, NRIP3, NRL, NRN1L, NRP1, NRROS, NTAN1P2, NTSR1, NUDT14, NUDT18, NUTM2A, NUTM2B, NUTM2D, NUTM2G, NXF3, NXT2, OAS1, OAS2, OAS3, OASL, OCSTAMP, OGFR,
OGFRL1, OLFML2B, OLFML3, OLIG1, OLR1, OPLAH, OPRL1, OR10AC1, OR2AT1P, OR2B11, OR52K3P, OR5B21, OR6R2P, OR7E38P, OR9A4, OSCAR, OSGIN1, OSGIN2, OSM, OTOA, OTUB2, OTUD1, OTUD4P1, OVCA2, OVOL1,
OXER1, P2RX4, P2RX7, P2RY11, P2RY2, P2RY6, P4HA3, PACC1, PAGE2, PAIP1P1, PANX1, PANX2, PAOX, PAQR4, PARP10, PARP12, PARS2, PARVG, PAX8, PBX4, PC, PCNPP1, PCNPP3, PCSK4, PDCD1,
PDCD1LG2, PDE2A, PDE4A, PDE6G, PDE6H, PDF, PDGFB, PDLIM1P4, PDLIM4, PDPN, PDSS1, PERM1, PEX11G, PFDN6, PFKFB3, PFKFB4, PGA4, PGA5, PGAP3, PGAP6, PGBD3, PGLYRP4, PHETA1, PHETA2, PHLDA2,
PHOSPHO1, PI4K2A, PI4K2B, PID1, PIGZ, PIK3AP1, PIK3R5, PIK3R6, PILRA, PIM3, PIP, PIP5K1C, PIWIL4, PKD1L1, PKD1L3, PKD2L1, PLA2G12AP1, PLA2G4A, PLA2G7, PLAU, PLAUR, PLB1, PLBD1, PLBD2, PLCB2,
PLCB3, PLD2, PLD3, PLEK, PLEK2, PLEKHA3P1, PLEKHF1, PLEKHM2, PLEKHN1, PLEKHO1, PLEKHO2, PLK3, PLPP4, PLPPR3, PLTP, PLXNA1, PLXNB2, PLXNC1, PLXND1, PMFBP1, PMP22, PNLIPRP3, PNMA6A, PNP, PNPLA7,
POC1B-GALNT4, POLR2CP1, POLR3GP1, POMC, POPDC2, PORCN, POU2F2, POU5F1P3, PPAN-P2RY11, PPARD, PPBP, PPBPP2, PPFIBP2, PPIEL, PPIF, PPM1M, PPP1R12C, PPP1R14BP3, PPP1R15A, PPP1R18, PPP1R26, PPP1R3D, PPP1R9B, PPP3CC, PPP4R1L,
PRADC1, PRDM1, PRELID2P1, PRG2, PRKAG3, PRKCD, PRLR, PROC, PROK2, PROSER2, PRR22, PRR9, PRSS36, PRXL2B, PSAP, PSCA, PSEN2, PSMD4P1, PSTPIP1, PSTPIP2, PTAFR, PTCHD3P1, PTCRA, PTGER2, PTGER4,
PTGES3P1, PTGIR, PTGS1, PTGS2, PTPN1, PTPN6, PTPRE, PTPRJ, PTPRO, PTX3, PVR, PWWP2B, PXDC1, PYY2, QRFP, RAB20, RAB31, RAB32, RAB33A, RAB35, RAB38, RAB39A, RAB3IL1, RAB42, RAB43,
RAB4B-EGLN2, RAB7B, RALGAPA1P1, RAP1AP, RAPGEF1, RAPSN, RARRES1, RASA3, RASA4B, RASA4DP, RASAL1, RASL10A, RASL11A, RASSF4, RASSF5, RBAK-RBAKDN, RBM47, RBP7, RCBTB2, RCE1, RCN3, RCVRN, RDH12, REEP4, RELB,
RELT, REM1, RENBP, RET, RETN, REXO1, RFNG, RFPL3S, RFTN1, RFX8, RGCC, RGL1, RGS1, RGS10, RGS19, RGS20, RHBDF1, RHBDF2, RHCG, RHEBL1, RHEBP2, RHOG, RHOU, RIGI, RILP,
RIN1, RIN3, RIPK1, RIPK2, RIPK3, RIPOR1, RNASE1, RNASE10, RNASE2, RNASE6, RNASET2, RNF126P1, RNF144B, RNF152P1, RNF175, RNF19B, RNF224, RNF25, RNPEPL1, ROM1, RPA4, RPL23AP1, RPL23AP21, RPL23AP47, RPL23AP93,
RPL35P6, RPL4P6, RPL7P18, RPP25, RPS10-NUDT3, RPS12P20, RPS27P16, RPS2P32, RPS6KA1, RPS6KA4, RPSAP22, RPSAP50, RPUSD1, RRAD, RRAS, RRN3P2, RSAD2, RTEL1, RTEL1-TNFRSF6B, RTL5, RTN2, RTN4R, RTN4RL2, RTP4, RUFY4,
RUMY1, RUMY2, RUMY3, RUMY4, RUNX3, RUSC2, S100A11, S100A12, S100A2, S100A3, S100A4, S100A5, S100A8, S100A9, S100B, SACK1H, SAMD9, SAMD9L, SAMSN1, SAMTOR, SAP25, SAPCD2P3, SASH3, SAT1, SBK3,
SBNO2, SBSN, SCAF1, SCARF1, SCN1B, SCNN1D, SCO2, SCPEP1, SCX, SDC2, SDC4, SDF2L1, SDF4, SDHAF1, SDS, SDSL, SECTM1, SEL1L2, SELENOO, SELENOP, SELPLG, SEMA4A, SEMA6B, SEMA7A, SENP3-EIF4A1,
SERINC2, SERPINA1, SERPINA2, SERPINA9, SERPINB2, SERPINB4, SERPINB7, SERPINB8, SERPIND1, SERPINE1, SERPINF2, SERTAD1, SERTAD3, SESN2, SETD9, SETP17, SETP9, SGCG, SGMS1, SGMS2, SGSH, SH2B2, SH3BP1, SH3GL1P1, SH3GL1P2,
SH3GL1P3, SH3PXD2B, SH3TC1, SHB, SHBG, SHISA4, SHLD2P1, SHLD2P3, SHOX2, SIGLEC1, SIGLEC14, SIGLEC15, SIGLEC16, SIGLEC17P, SIGLEC18P, SIGLEC22P, SIGLEC5, SIGLEC7, SIGLEC9, SIRPA, SIRPAP1, SIRPB1, SIRPB2, SIRPD, SIRT6,
SLA, SLAMF1, SLAMF7, SLAMF8, SLAMF9, SLC10A3, SLC11A1, SLC12A7, SLC15A3, SLC16A10, SLC16A13, SLC16A3, SLC16A6, SLC17A9, SLC1A3, SLC22A1, SLC22A15, SLC22A4, SLC25A18, SLC25A19, SLC25A1P1, SLC25A1P5, SLC25A28, SLC25A52, SLC26A11,
SLC26A6, SLC26A9, SLC27A3, SLC27A4, SLC28A3, SLC29A3, SLC2A6, SLC2A8, SLC2A9, SLC30A1, SLC31A2, SLC34A3, SLC36A1, SLC37A2, SLC38A6, SLC39A13, SLC39A8, SLC41A2, SLC43A2, SLC43A3, SLC46A2, SLC46A3, SLC49A3, SLC49A4, SLC4A11,
SLC4A2, SLC52A2, SLC61A1, SLC66A1, SLC66A3, SLC67A1, SLC67A1-AS, SLC6A10P, SLC6A12, SLC6A3, SLC6A6, SLC6A7, SLC7A11, SLC7A5, SLC7A7, SLC7A8, SLC8B1, SLC9A8, SLC9A9, SLCO2B1, SLCO4A1, SLX9, SMAD6, SMAD7, SMARCE1P6,
SMCO2, SMCO4, SMIM3, SMIM35, SMOX, SMPD1, SMPD2, SMPDL3A, SNAI1, SNAI3, SNAPC2, SNN, SNX10, SNX20, SNX33, SNX8, SNX9, SOCS1, SOCS3, SOCS5P4, SOD2, SORBS3, SOWAHD, SP140, SP6,
SPATA12, SPATA20P1, SPATA25, SPATA2L, SPATA31E1, SPATC1, SPATS1, SPDYE6, SPESP1, SPHK1, SPI1, SPINK6, SPOCD1, SPP1, SPR, SPRN, SPSB1, SPSB2, SPTBN4, SPTBN5, SQOR, SRC, SRGN, SRRM5, SRSF9P1,
SRXN1, SSC4D, SSR4P1, ST14, ST3GAL1P1, ST3GAL4, ST3GAL6, ST6GALNAC2, ST6GALNAC4, STAB1, STAC3, STARD3, STARD8, STAT4, STAT5A, STBD1, STEAP1, STEAP3, STIMATE, STIMATE-MUSTN1, STK11IP, STK32B, STK32C, STK40, STUM,
STX11, STX1A, STX4, STX5, STXBP2, SUCNR1, SULT1A4, SUSD1, SYCE1L, SYCE3, SYNDIG1L, SYT6, SYTL3, TAF6L, TAFA3, TAFA4, TAL2, TAMALIN, TAPBPL, TAS1R3, TATDN2P3, TBATA, TBC1D12, TBC1D2, TBC1D22B,
TBC1D29P, TBC1D30, TBC1D3D, TBC1D3P5, TBC1D9, TBKBP1, TBPL2, TBX19, TBX21, TBXAS1, TCAP, TCEA1P4, TCHH, TCIRG1, TCN1, TCN2, TDO2, TDP2, TDRD6, TDRD7, TDRD9, TEC, TEKT4, TEKT4P2, TELO2,
TEN1, TEPSIN, TESK1, TESK2, TEX12, TEX14, TEX19, TEX22, TEX29, TFE3, TFEB, TFEC, TFPT, TGFA, TGFB1, TGFBI, TGFBR3L, TGM1, TGM3, TGM5, TGM7, THAP12P3, THAP8, THBD, THEMIS2,
TICAM1, TICAM2, TIFAB, TIGD6, TIMM8AP1, TIMP1, TIPE2, TKTL2, TLDC2, TLNRD1, TLR1, TLR12P, TLR2, TLR4, TLR6, TLR7, TLR8, TM4SF19, TM4SF19-DYNLT2B, TM6SF1, TMED7-TICAM2, TMEM102, TMEM106A, TMEM114, TMEM115,
TMEM119, TMEM121B, TMEM140, TMEM150A, TMEM150B, TMEM158, TMEM176A, TMEM176B, TMEM185B, TMEM187, TMEM191A, TMEM191B, TMEM217, TMEM234, TMEM255A, TMEM255B, TMEM26, TMEM265, TMEM37, TMEM51, TMEM63B, TMEM70, TMEM79, TMEM81, TMEM86A,
TMEM86B, TMEM88, TMEM89, TMIGD3, TMPPE, TMPRSS13, TMPRSS5, TMPRSS9, TMSB4Y, TMT1B, TMUB1, TNF, TNFAIP2, TNFAIP3, TNFAIP6, TNFAIP8, TNFRSF10A, TNFRSF10D, TNFRSF11A, TNFRSF12A, TNFRSF14, TNFRSF18, TNFRSF1B, TNFRSF4, TNFRSF6B,
TNFRSF8, TNFSF12, TNFSF12-TNFSF13, TNFSF13, TNFSF15, TNFSF18, TNFSF8, TNFSF9, TNIP1, TNIP2, TNIP3, TNN, TNNI2, TNNT1, TNRC18P1, TNS3, TOM1, TOMM40L, TOP3BP1, TOR2A, TOR4A, TP53I3, TP53INP2, TPBGL, TPCN1,
TPGS1, TPM3P6, TPRA1, TPRG1, TPSAB1, TPSB2, TPSD1, TRADD, TRAF1, TRAF3, TREH, TREM1, TREM2, TREML1, TREML3P, TREML4, TREX1, TREX2, TRGV4, TRGV5, TRGV5P, TRGV6, TRGV7, TRGV8, TRIB1,
TRIM21, TRIM3, TRIM34, TRIM36, TRIM47, TRIM50, TRIM54, TRIM60P18, TRIP10, TRMO, TRMT61A, TRPA1, TRPC2, TRPM2, TRPV2, TRPV4, TSGA10IP, TSHZ3, TSKS, TSLP, TSNARE1, TSPAN15, TSPAN33, TSPAN4, TSSC4,
TSSK1A, TSSK6, TTLL11, TTYH2, TTYH3, TUBB6, TWF1P1, TWF2, TXLNB, TXNDC2, TYMP, TYROBP, UAP1L1, UBA52P6, UBALD1, UBALD2, UBE2E1, UBE2E2, UBE2FP1, UBE2SP1, UBE2SP2, UBTD1, UCN, UCN2, UFSP1,
ULBP2, ULK4P1, ULK4P3, UMODL1, UNC5A, UNC93B1, UNC93B2, UNC93B3, UNC93B4, UNC93B5, UNC93B6, UPK3B, UPK3BP1, UPP1, USP12, USP18, USP35, USP41P, USP50, UTS2, UTS2R, VAC14, VASH1, VASP, VAV1,
VDR, VEGFB, VEGFD, VIM, VMO1, VNN1, VNN2, VPS18, VPS37C, VPS9D1, VSIG10L, VSIG4, VTI1BP2, VTN, WAS, WASHC2FP, WBP1LP2, WDFY4, WDR24, WDR81, WFDC12, WHRN, WNT1, XAGE1B, XBP1P1,
XCR1, XIRP1, YJEFN3, YJU2, YPEL4, YRDC, YY2, ZACN, ZAN, ZBTB12BP, ZBTB17, ZBTB22, ZBTB42, ZBTB45, ZBTB46, ZBTB47, ZBTB48, ZBTB49, ZBTB7B, ZC3H12A, ZC3H12C, ZC3H3, ZCCHC2, ZDHHC12, ZDHHC19,
ZFHX2, ZFP92, ZFY, ZFYVE28, ZG16B, ZGLP1, ZGPAT, ZKSCAN4, ZMIZ2, ZMYND12, ZMYND15, ZNF155, ZNF185, ZNF205, ZNF219, ZNF222, ZNF223, ZNF267, ZNF282, ZNF296, ZNF316, ZNF319, ZNF324B, ZNF35, ZNF366,
ZNF385A, ZNF408, ZNF416, ZNF438, ZNF467, ZNF469, ZNF503, ZNF513, ZNF524, ZNF575, ZNF579, ZNF582, ZNF597, ZNF598, ZNF602P, ZNF625-ZNF20, ZNF628, ZNF646, ZNF653, ZNF668, ZNF691, ZNF697, ZNF703, ZNF710, ZNF768,
ZNF777, ZNF784, ZNF787, ZNF79, ZNF804A, ZNF837, ZNF865, ZNHIT2, ZNRF2, ZPR1P1, ZSCAN20, ZSCAN5B, ZSCAN5C, ZSWIM3, ZSWIM4, ZXDA

Gene set: MACROPHAGE
